Organism: Mus musculus (genes given as human orthologs)
Source: Harmonizome dataset Allen Brain Atlas Adult Mouse Brain Tissue Gene Expression Profiles
Set type: tissue
Association: gene-tissue associations by differential expression of gene across tissues
Measurement: gene expression by in situ hybridization

High expression (340):
CFTR, EPS15, CST3, TMEM132C, MAGI3, CABYR, LIX1, F13B, CD200R1, SPAG1, FBLN1, RAP1GAP2, GUCY2C, LBH, ARSK, IAPP, TMOD2, LMO2, SLC6A3, TP53I13, ST13, KCND3, HABP2, UMPS, SSTR1,
ACTL9, DNAAF11, NTSR1, ALDH1A1, TOR1B, PABPC4L, RHEBL1, LAP3, VWCE, STYXL1, ARHGDIB, APOE, BACE2, ICAM4, FEZ1, FGL2, SPTY2D1, BRI3BP, PRMT7, NDUFA5, SPATS2L, MYOC, HEXB, SNAI3, CD81,
C2CD3, LOC100129520, LYZL4, SPEM1, TNFRSF17, BEND5, PHF12, DHRS7C, ZFP42, KDF1, LUC7L, DPPA4, PNPLA2, ESRP1, KRT16, DLST, BLM, GSTM4, SBNO2, FAM110C, DENND1B, ITGB6, IGF2, CAVIN3, ZFYVE19,
FANK1, EPS8L1, PSMD10, C1QA, DCDC2, SPTLC1, MTHFD2, KRT31, CTSS, EIF3L, UNG, TLR6, APLN, PUM3, ZSWIM5, MYLK, GET3, HMG20B, IGF2BP3, EPPIN-WFDC6, LUM, SBF1, GJA1, BICRA, FAM199X,
LCK, TRIM68, ENOX2, ASPN, ARHGAP21, CPXM2, IFFO2, ANKRD34B, ALDH1L2, RNF122, EN1, COMMD5, VWA1, KRT25, SLC13A3, UGT2A3, SLC27A3, NTMT1, RETSAT, PLA2G15, KHDRBS1, HOXC10, CHRNB3, NUP42, F2,
LGALS4, YIPF4, SLC44A4, ZNG1A, MAGEH1, CDO1, PUF60, FBXL4, OLFML3, OMA1, GGT1, CCL19, FTSJ1, EIF3A, TSLIG3C, PABPC4, EBP, MCM5, SIRT3, G3BP1, NDUFB4, PRRT4, SDC4, P2RY10, SLC10A1,
DERA, CCPG1, LMTK3, LDOC1, CWC15, MFNG, NARF, UBE3D, ADH7, NUDT1, SLC26A6, MMP9, ZDHHC13, TNK1, POFUT3, ELOVL3, DUOXA1, GDAP1L1, CPE, QPCT, ALG8, CFH, HEATR3, E2F2, TDRD9,
BAIAP2L1, NEU3, SLC51A, DCPH1, ALOX5AP, EFCAB5, CRIPTO, OARD1, NRAP, ACE2, PTGIS, KCNE4, MGP, SEMA4B, TMEM219, PTGER4, FGF3, ART4, AIF1L, C1QC, MAGEB16, SPATS1, ALDH1L1, NTN1, EAF2,
CEP41, ALG9, ICOS, CXCL13, KRT79, TRAPPC2, QKI, GIGYF2, ELAVL2, PIK3C2A, CLEC11A, VWDE, AAAS, PARM1, RPAP2, ZSWIM1, PDE6D, TMA16, SLC25A24, TIFAB, SLAIN1, RETREG1, BNIP2, MRPL21, MATN1,
AGMAT, ZCCHC9, SKIDA1, VILL, ATP1A2, CAVIN2, CHRM5, GAL3ST4, RBM48, PAFAH2, AP2S1, HOXD9, AP2M1, GTF2F2, PELI2, RAB7B, CCND3, UBALD2, AMACR, LAIR1, ALPG, EXO5, PLLP, RNASE4, BSPRY,
MRPS5, ISL2, RIOK2, RFK, SLC7A2, HTR3B, SLAIN2, RNF14, PGLYRP1, SPATA19, RAB38, DEPP1, EMCN, CD74, P2RY12, EIF5A, AGPAT4, HLA-DQA1, CPLX4, NEK5, MUC13, ITLN1, NOTCH3, IDH3A, DUSP19,
EXOSC3, SPON2, ACSL6, WNT7B, SIRT2, SPARC, ATXN7L2, TNFRSF1A, IL21, PHF23, MAGEA10, YTHDF3, NCSTN, PADI6, CCDC70, XRCC4, RHOD, BCS1L, LMBR1L, GFAP, JADE1, NAPRT, REEP4, MTMR10, GFRA1,
ARL2BP, AWAT2, CDX1, SLC7A6OS, SYT17, TMEM100, KLHL1, MYL6B, MINDY3, OLIG2, TGFBR1, KIF2C, XIAP, MPV17L2, CCDC22, APPBP2, BUD23, IL13RA1, SFTPD, ZFYVE1, PTGDS, SULT1B1, IL38, CHRNA4, PRSS23,
SLC28A2, JARID2, ARHGAP45, CSHL1, FMO1, FGFR4, EEFSEC, NR1I3, VASH2, NFYC, MRPS12, SARDH, UCP2, SSC4D, NPHP1

Low expression (426):
OMD, GRPEL2, GRM6, FARP1, CASP16P, C4orf17, MSL1, GTF2A1, ERICH3, EFCC1, SLX4IP, MTRFR, MS4A13, GCFC2, CXorf65, PLIN1, KRT84, SHC4, EEF2KMT, KRT82, SLC40A1, STYXL2, OTOF, PHC3, B4GALT4,
TESK1, PIK3CB, TNFSF15, FRAS1, ZFP90, CNTN3, COL27A1, TRAPPC3L, GOLGA7B, RBFOX1, ADAM17, PHETA2, VSIG10L, OAS2, ZDHHC21, FOXN2, ZNF274, PLAC8L1, PRSS21, PHF3, LCN6, SUMO3, FSTL4, TNFAIP8, GPR19,
SNAPC2, UMODL1, STPG3, GSC2, KCP, SYCP3, ZNF800, GABPA, GPRC5A, MSH6, CDK6, BYSL, MYBPC1, MCM7, RBM15, POLH, SPTB, TUBGCP6, SPATA22, GDPD5, LIMK1, LOC730159, SLC35D1, NRG3, TMEM44,
LGR6, FAM227A, RNF7, INS, DRC10, RHOF, ELL2, PDIA2, TMEM52, WFIKKN1, THADA, TBC1D2B, TPGS2, OXNAD1, SLC22A15, TBL1X, KCNH7, PDE8A, RNF19B, MIER3, CIAO2A, SETD2, PCDHA13, GAS2L3, LOC102288414,
POLQ, TRMT61A, MDGA2, DUSP4, HIVEP3, CIB1, PCDHAC1, MGA, CCDC97, NUP153, RHBDL3, SYT10, EGLN1, MGAT2, REV3L, TMTC1, GSTM2, CHIT1, OR8D4, PTPRH, TRHDE, DIP2C, CATSPERZ, SMAD1, LAPTM4B,
H1-3, NPNT, CUL4B, TRPV2, KLHL32, PRKD1, TMEM209, SUPT6H, PPP1R15B, CCL5, METAP1, HBEGF, WDR33, RRM1, CCDC169-SOHLH2, STXBP5L, ZNF771, PCM1, NPB, RALGAPB, TLN2, DDX6, NDUFAF2, OR13C8, NHS,
CACTIN, TAF11, PCYT1A, CEACAM1, CENPP, MPHOSPH10, CXXC4, MEIG1, SS18, PRKX, MSH5, GPR176, KCTD20, SNW1, SLF1, AASS, REG3A, DRD1, ZNF804A, CLDN23, CKLF, SNX31, ARHGAP5, ROS1, PRDM10,
CDCA8, AWAT1, GPATCH2, XRRA1, SLC30A7, EXOC5, FAM229B, ANKRD52, PITPNM3, RTF1, LOC100506944, CDH7, IFT54, ALK, GIPR, IRF4, PRSS33, DYNC2LI1, CRADD, BSDC1, CTNNA2, HEG1, ZNF799, ZNF595, MSX1,
LILRB4, NPVF, PUM1, PAK1IP1, IMP4, RTL5, SH3GL1, KCNK7, RFTN2, NIPAL4, MXD1, SLC35E4, PLA2G5, WNT3, EP300, SMYD3, DZIP3, E2F3, ZNF608, SDF2L1, GDPD4, RELN, SYDE2, ENDOU, EML1,
DYNC2I1, PAG1, CMIP, TSHR, SLURP1, NDST4, MFSD11, ZNF628, KHSRP, MYRF, EVX1, INTS3, PRIM1, OSBPL1A, TM2D2, SLC13A1, SOCS3, TMEM41A, TATDN3, IFIT1, RHOT1, GNAI3, SGO1, NEB, EHMT1,
RNASE11, CES5A, CATSPER1, PAK1, IFIT2, IZUMO1, SLCO6A1, ZNF502, HOXA2, PLEKHS1, B3GNT7, C10orf90, ST8SIA4, SLC43A3, TBX3, BCL11A, APOBR, LILRB3, HSCB, BHLHE40, MIDN, GREB1L, RASEF, KANK3, EXPH5,
C8G, MARCHF7, TTLL8, VPS9D1, ARHGEF17, SP4, CEP70, ZIC3, MYO9B, CEP128, LIG4, MRPS24, ZNF408, DUSP9, JAM2, PCDHGA2, PGAP3, CACNA2D4, TP53, RIPK2, TSPYL5, LYAR, PDP1, MED10, AMT,
ABCC8, VRTN, PAX4, DNMT3A, PPY, ZNF687, SYNDIG1, ACIN1, OR51I2, LHX1, MAP3K5, MXD3, INSL6, LYPD6, APH1A, GLIPR2, PKDREJ, PCDHA7, MSL2, QTRT1, RBBP4, TRUB1, CYTH2, SLC5A8, DNTTIP2,
TACR2, FAM124A, SLC37A1, UBXN7, PPP1R2, CRIM1, TAS2R10, TRMT112, DPEP3, ZNF652, ORAI2, QRICH2, SLC35A4, SRSF7, TTLL4, DLGAP5, GPBP1L1, TBC1D30, PSEN2, RAB33A, UBE2E1, PEX11B, C10orf71, COPS3, CD207,
IL36A, RALGPS1, ZBED5, TMEM179B, P3H2, EXOC1, TRIM10, ZCCHC3, UPF3B, NSDHL, CCDC57, ZC3H7B, MOSPD2, GTF2H3, DNAAF6, TOX, MAGEB5, SNN, SLCO5A1, MYRIP, TOP2B, UTRN, SIPA1L3, BMP2K, PEX7,
HACD1, ALPK3, FGF14, RIPPLY2, AGAP1, ANKRD60, MAN2B2, SFTPC, CSTA, SPOPL, SH3PXD2A, PKP3, TXNDC15, TSGA10, DPP8, COX18, NFAM1, TOR2A, ZNF787, BICC1, UBE4B, CYRIB, RPS6KA5, CABLES1, PPARGC1B,
AGR3, AARD, LYPD4, GRM2, ELAPOR2, PUSL1, USP7, ADNP, MYRFL, KHDRBS2, SORCS1, LIG3, STXBP2, ADAMTS15, TAS2R4, RRAD, UBE3C, XRCC3, ERICH6, RPS10, GLG1, RNF41, CYLD, PARD3B, SLC17A8,
MAP3K19

Set: Substantia nigra, reticular part
